# retinitis pigmentosa 28

Organism: Danio rerio
Source: Alliance of Genome Resources disease annotations
Evidence codes: IEA electronic annotation

A retinitis pigmentosa that has material basis in mutation in the FAM161A gene on chromosome 2p15.

Associated genes (1):
- fam161a (FAM161 centrosomal protein A): implicated via orthology, IEA based on FAM161A (Hsa), Fam161a (Mmu)

Identifier: DOID:0110365
Synonyms: FAM161A-related condition; FAM161A-RELATED DISORDERS; retinitis pigmentosa type 28; RP28
Parent terms: is a autosomal recessive disease; is a retinitis pigmentosa
